# hercynylcysteine sulfoxide synthase activity

Organism: Schizosaccharomyces pombe
Source: Gene Ontology annotations
Aspect: molecular function
Evidence codes: IEA electronic annotation; ISS sequence or structural similarity

Catalysis of the reaction: L-cysteine + N-alpha,N-alpha,N-alpha-trimethyl-L-histidine (hercynine) + O2 = hercynylcysteine sulfoxide + H2O.

Genes annotated directly (1):
- egt1 (ergothioneine biosynthesis protein Egt1): enables, IEA; ISS

Identifier: GO:0061686
Synonyms: hercynylcysteine S-oxide synthase; hercynylcysteine sulfoxide synthase
Parent terms: is a oxidoreductase activity, acting on X-H and Y-H to form an X-Y bond, with oxygen as acceptor
